Curated Gene Ontology annotations of one organism
Evidence codes: ISS sequence or structural similarity

glycine-tRNA ligase activity (molecular function, GO:0004820)
- glyQS (Glycine--tRNA ligase): enables, ISS

protein dimerization activity (molecular function, GO:0046983)
- glyQS: enables, ISS

Organism: Ureaplasma urealyticum serovar 10 str. ATCC 33699
